RPL28
Saccharomyces cerevisiae, YeastEnrichr library PPI Hubs BioGRID 2018

Set type: interaction partners of the named gene

Genes (65):
RRP12 TOM1 NOC4 PAT1 BFR1 VAM6 RPL2A MRT4 RLP7 RRP1 ARB1 DCP1 VID30 CIC1 CDC28 SEN1 CPR6 RKR1 BRE5 DSN1 TUB1 CWC2 KRR1 LSM1 HSP82
RPB3 TMA108 NOP15 URB1 RPF2 RVB1 AIM4 NOG2 RPL16A SNL1 GIS2 SMT3 DHH1 BUD20 UBP3 MAK21 PUF2 LSM5 SCP160 RVB2 PSA1 SLF1 NAB2 PUF3 VID24
TMA46 NAF1 ORC1 SRP54 TCB3 URN1 MPT5 RQC1 SLA1 RPC82 SAM50 RPB2 SKI3 SRO9 ULP2
